Organism: Homo sapiens
Source: TransmiR v3, ChIP-seq

Level 1: binding at a predicted promoter (1):
- hsa-mir-12136

Transcription factor: IRX2 (iroquois homeobox 2)
